# Arteriosclerosis

Organism: Homo sapiens
Source: Comparative Toxicogenomics Database

Marker or mechanism genes (9):
- APOE (apolipoprotein E): PMID 17118406, 18287887
- GATA2 (GATA binding protein 2): PMID 28569748
- GSTA4 (glutathione S-transferase alpha 4): PMID 15064094, 20177342
- ICAM1 (intercellular adhesion molecule 1): PMID 28569748
- KL (klotho): PMID 9363890
- NFKBIA (NFKB inhibitor alpha): PMID 28569748
- SENP1 (SUMO specific peptidase 1): PMID 28569748
- SERPINA1 (serpin family A member 1): PMID 12692006
- VCAM1 (vascular cell adhesion molecule 1): PMID 28569748

Therapeutic target genes (2):
- GSTA4 (glutathione S-transferase alpha 4): PMID 15064094, 20177342
- NOS3 (nitric oxide synthase 3): PMID 14736551

Identifier: MESH:D001161
